2-iminobutanoate/2-iminopropanoate deaminase activity
Bos taurus, Gene Ontology annotations

Catalyzes the hydrolytic deamination of imine intermediates formed by several types of pyridoxal-5'-phosphate-dependent dehydratases, such as EC 4.3.1.19 and EC 4.3.1.17.

Identifier: GO:0120241
Parent terms: is a deaminase activity
Child terms with annotated genes: 2-iminobutanoate deaminase activity (1); 2-iminopropanoate deaminase activity (1)
Aspect: molecular function
Evidence codes: IEA electronic annotation

Genes annotated directly (1):
- RIDA (reactive intermediate imine deaminase A homolog): enables, IEA
